# ADP-ribosylglutamate hydrolase activity (GO:0140293)

Organism: Mus musculus
Source: miEAA, GO Annotations indirect mature

microRNAs (1):
mmu-miR-149-5p
